Compound: trifluperidol
Species: Homo sapiens
Database: DrugCentral

Targets (5):
- SIGMAR1 (sigma receptor chaperone 1): pKi 9.08; membrane receptor
- DRD2 (dopamine receptor D2): pKi 9.699; gpcr
- EBP (EBP cholestenol delta-isomerase): pKi 6.78; enzyme
- DRD4 (dopamine receptor D4): pKi 9.456; gpcr
- DRD3 (dopamine receptor D3): pKi 8.456; gpcr
